# GO0015886 heme transport

Organism: Homo sapiens
Source: miEAA, miRWalk GO mature

microRNAs (14):
- hsa-miR-195-5p
- hsa-mir-328
- hsa-miR-17-3p
- hsa-miR-26b-5p
- hsa-miR-328-3p
- hsa-miR-16-5p
- hsa-miR-10a-5p
- hsa-miR-519c-3p
- hsa-miR-192-5p
- hsa-miR-26a-5p
- hsa-miR-1-3p
- hsa-miR-935
- hsa-miR-520h
- hsa-miR-148b-3p
